Disease: chronic atrial and intestinal dysrhythmia
Species: Rattus norvegicus
Database: Alliance of Genome Resources disease annotations
Description: A syndrome characterized by a unique combination of cardiac arrhythmias and intestinal pseudo-obstruction. It has material basis in the mutated SGOL1 protein. Distinctive clinical features include atrial dysrhythmias, sick sinus syndrome (SSS) and valve anomalies and chronic intestinal pseudo-obstruction (CIPO).
Identifier: DOID:0060339
Synonyms: CAID; CAID syndrome
Parent terms: is a intestinal pseudo-obstruction; is a heart disease; is a syndrome; is a Cardiac Arrhythmias
Evidence codes: IEA electronic annotation

Associated genes (1):
- Sgo1 (shugoshin 1): implicated via orthology, IEA based on SGO1 (Hsa)
